GO term: nucleotide-sugar biosynthetic process
Species: Gallus gallus
Database: Gene Ontology annotations
Description: The chemical reactions and pathways resulting in the formation of nucleotide-sugars, any nucleotide-carbohydrate in which the distal phosphoric residue of a nucleoside 5'-diphosphate is in glycosidic linkage with a monosaccharide or monosaccharide derivative.
Identifier: GO:0009226
Synonyms: nucleotide-sugar anabolism; nucleotide-sugar biosynthesis; nucleotide-sugar formation; nucleotide-sugar synthesis
Parent terms: is a nucleotide-sugar metabolic process; is a carbohydrate derivative biosynthetic process; is a nucleoside phosphate biosynthetic process
Child terms with annotated genes: UDP-N-acetylglucosamine biosynthetic process (5); CMP-N-acetylneuraminate biosynthetic process (2); UDP-glucuronate biosynthetic process (1); GDP-mannose biosynthetic process (5); UDP-D-xylose biosynthetic process (1); GDP-L-fucose biosynthetic process (5)
Aspect: biological process
Evidence codes: IEA electronic annotation

Genes annotated directly (1):
- GFUS (GDP-L-fucose synthase): involved in, IEA

Further genes annotated to more specific terms (18):
UGDH, NANP, GFPT1, CMAS, GMDS, UAP1L1, PMM1, GMPPB, FUK, GNPNAT1, FPGT, PGM3, UAP1, GMPPA, SLC35C1, MPI, UXS1, PMM2
